Organism: Rattus norvegicus
Source: Rat Genome Database Pathway Ontology annotations
Evidence codes: ISO sequence orthology

Genes annotated directly (13):
- Ets1 (ETS proto-oncogene 1, transcription factor): ISO PMID:22713868
- Tp73 (tumor protein p73): ISO PMID:22713868; ISO PMID:23263379
- Srebf2 (sterol regulatory element binding transcription factor 2): ISO PMID:22713868; ISO PMID:23263379
- Nfya (nuclear transcription factor Y subunit alpha): ISO PMID:22713868; ISO PMID:23263379
- Pin1 (peptidylprolyl cis/trans isomerase, NIMA-interacting 1): ISO PMID:22713868
- Mre11 (MRE11 double strand break repair nuclease): ISO PMID:23263379
- Tp63 (tumor protein p63): ISO PMID:22713868; ISO PMID:23263379
- Mdm4 (MDM4 regulator of p53): ISO PMID:23262034
- Tp53 (tumor protein p53): ISO PMID:18772397; ISO PMID:19078924; ISO PMID:19165225; 4 more
- Mdm2 (MDM2 proto-oncogene): ISO PMID:19165225; ISO PMID:23262034
- Vdr (vitamin D receptor): ISO PMID:22713868
- Nfyb (nuclear transcription factor Y subunit beta): ISO PMID:22713868; ISO PMID:23263379
- Nfyc (nuclear transcription factor Y subunit gamma): ISO PMID:22713868; ISO PMID:23263379

Pathway: altered p53 signaling pathway
A p53 signaling pathway that deviates from what its normal course should be. Due to its central role at the intersection of many cellular pathways, disturbance of p53 network can have far-reaching negative consequences. The tumor suppressor Tp53 gene is frequently mutated in cancer.
Identifier: PW:0000720
Parent terms: is a p53 signaling pathway; is a altered transcription factor mediated signaling pathway; is a altered transcription pathway via transcription factor mediated signaling; is a altered stress response pathway
